# narrow eye opening

Organism: Mus musculus (genes given as human orthologs)
Source: Harmonizome dataset MPO Gene-Phenotype Associations
Set type: phenotype
Association: gene-phenotype associations from phenotyping studies of knockout mice
Measurement: association by various assays depending on phenotype

Genes (29):
SOAT1, SPNS2, IRX5, KDM4B, MYSM1, SIRT1, PTPN2, RARG, MSX2, EDARADD, SIRT6, FRAS1, RARB, EDA, RARA, DLK1, GAS1, THBS1, KLHDC2, FOXP3, IKZF2, FGF10, CDO1, PRMT3, CTNNB1,
GRM1, CLEC16A, TMC8, SCD

Link: http://www.informatics.jax.org/searches/Phat.cgi?id=MP:0005287
